CHiP SOX2-18358816
Mus musculus, Enrichr library ESCAPE

Study: PMID:18358816
Set type: gene sets from embryonic stem cell studies: binding targets, perturbation responses, interactions and screen hits
Resource: http://www.maayanlab.net/ESCAPE/

Genes (785):
2410137M14Rik 4831426I19RIK 6030445D17Rik 9630014M24Rik A2m A730049H05Rik A730055C05RIK AA388235 AA536743 Abcb6 Abcc5 Abcd4 Abcg1 Abcg2 Abhd11 Ackr3 Acot1 Acp6 Adam19 Adcy4 Adipor1 Adipor2 Adpgk Afap1 Aff4
Agtrap AK122525 Akap19 Alpl Alyref2 Amotl2 Ang2 Ankle2 Ankmy2 Ankrd10 Ankrd37 Ankrd52 Ankrd6 Anp32a Anxa11 Aox1 Ap2m1 Apoa2 Apobec1 Apoc1 Arhgap12 Arhgap28 Arhgap45 Arl2 Arl6ip5
Armcx1 Arnt Arsa Asxl1 Atf7ip Atg14 Atp1b1 Atp5if1 AU023871 AW049765 AW822216 B4galt6 Baiap2 Bbs5 BC003885 BC005471 BC008155 BC020077 BC024479 BC038286 BC049806 BC051244 BC051628 Bcl2a1d Bglap2
Blvra Bmf Bmp4 Brca1 Brf1 Brk1 Brwd1 Bsdc1 Btf3l4 Btn2a2 C130021I20Rik C79267 Ca3 Cables2 Cacna2d1 Cacybp Calb2 Calcoco2 Camk1g Camk2n1 Card19 Casp3 Casq2 Cbx1 Cbx3
Cbx7 Ccdc150 Ccdc163 Ccdc28a Ccdc38 Ccdc60 Cckar Ccl1 Ccn1 Ccn2 Ccp110 Ccr6 Cd24a Cd38 Cdca3 Cdh24 Cdk5r2 Cdk5rap1 Cdkn1b Cdx1 Cdx4 Cenpl Cerkl Cfc1 Chd9
Chml Cipc Cited2 Ckap2l Ckb Cldn6 Clpb Cmklr2 Cmtm1 Cnot10 Cnppd1 Cobl Col4a2 Cops4 Coq5 Cpne2 Cpsf4l Cpt1a Crct1 Crip2 Cripto Crispld2 Csrp1 Cst3 Ctnnb1
Cxcl12 Cyb5rl Cyp39a1 D630039A03Rik D830050J10Rik Dab1 Dalrd3 Dars2 Dbf4 Dcun1d3 Ddah1 Ddx56 Dennd2c Dido1 Dkk1 Dkk3 Dll1 Dll4 Dmtf1 Dnah14 Dnai7 Dnajb1 Dnajc8 Dpf3 Dppa3
Dpys Dpysl4 Dst Dus1l Dusp1 Dynll1 Dyrk3 Ear14 Ear4 Echdc2 Edn1 Edn2 Eef2k Eeig1 Ehd1 Eif1 Elmo1 Emc8 Enah Enc1 Eno1 Enpp3 Epc2 Epha4 Ephb3
Ephx2 Ephx3 Erich3 Esrp1 Etaa1 Etfrf1 Etv1 Etv4 Etv5 Evx1 Eya1 Fabp1 Fam161a Fam162a Fam25a Fam91a1 Fancd2os Fasn Fbxl19 Fbxo15 Fbxo27 Fem1a Fem1c Fgf4 Fgfr2
Flcn Flrt3 Fn1 Fos Foxb1 Foxd3 Foxred2 Frs2 Fubp3 Fundc1 G2e3 Gad2 Gadd45g Galr2 Gatd1 Gbx2 Rgs16 Gdf3 Gfra1 Gga2 Gid8 Gja1 Gjb3 Gm5113 Gna13
Gna14 Gpa33 Gpc4 Gpr19 Gprc5a Grap2 Grsf1 Gsc Gsta4 Gstm7 Gsx2 Gtf2i H1f5 H2ac22 H2ac25 H2ax H2bc22 H2bc26 H3c11 H3f3b Hck Hdac4 Hesx1 Hexb Hexim2
Hhip Hip1r Hira Hk3 Hmgcr Hmmr Hnrnpa2b1 Hnrnpdl Hnrnpl Hnrnpu Hopx Hoxb1 Hoxb13 Hs3st3b1 Hs6st1 Hs6st2 Hsdl2 Hsp90ab1 Hspa9 Id1 Idua Ifitm1 Ifitm2 Igfbp2 Il10
Il17rd Il6st Impact Inava Rif1 Insm1 Ip6k1 Irak3 Islr2 Ist1 Itga1 Itgb3bp Itpk1 Ivd Jag1 Jak3 Jarid2 Jup Kat7 Kcnn2 Kif18a Kifc3 Kit Klf2 Klf9
Klhl2 Klhl21 Klhl5 Krt42 Kyat1 Kyat3 Lama1 Laptm4a Ldhb Ldlrad4 Lefty1 Lefty2 Liph Lmbrd2 Lmo4 Lnpep LOC192758 LOC433801 LOC435970 LOC554327 Lpar6 Lpp Lrig3 Lrpap1 Lrrc15
Lrrc2 Lrrc34 Lrrc40 Lrrn2 Lrrtm3 Lurap1l Ly6e Ly6g6c Ly75 Lyrm1 Maco1 Macroh2a2 Mageh1 Man1a Map10 Map1b Mapk1ip1 Mapk4 Ebf3 Matcap1 Max Mbtps2 Mcl1 Mcts1 Mesd
Mettl15 MGC117846 MGC99845 Mia Mix23 Mllt10 Mllt11 Mllt6 Mmachc Mme Mnt Mob4 Mobp Mpnd Mpzl1 Mras Mrpl37 Mrpl40 Mrps23 Msc Msh6 Msln Msx2 Mtcl3 Mtf2
Mtmr12 Mtss1 Mtus1 Muc1 Mybl2 Mybph Mycn Mzf1 Nabp1 Nanog Nbr1 Nck2 Ndc1 Ndufaf3 Ndufb3 Nefl Neurog1 Nfatc3 Nfe2l2 Nfkbia Nhlh1 Nid2 Nif3l1 Ninj1 Nkain4
Nkiras2 Nkx2-2 Nodal Arc Nolc1 Notch1 Notch4 Nqo1 Nr0b1 Nr2c2ap Nrarp Nrp2 Nrsn1 Nt5c2 Ntn1 Ntrk2 Nufip2 Numa1 Numbl Nup35 Nxph3 Ogt Olfml2a Olig2 Olig3
Onecut1 Osr2 Otop1 OTTMUSG00000010673 Otud7b Otx2 Paqr8 Parp6 Pax6 Pax7 Pax9 Pbk Pbxip1 Pccb Pcdh8 Pcdhga1 Pcdhga10 Pcdhgb7 Pcyox1l Pdcl3 Pde12 Pde6a Pde8a Pdgfa Pdgfc
Pdia5 Pdlim1 Pdpk1 Pdpn Pdzd7 Pef1 Peg12 Per2 Pgap6 Phactr1 Phc1 Phf11d Phospho2 Phtf2 Pin4 Pip5k1b Pipox Pkia Pkn2 Pla2g15 Plekha1 Plekha7 Plin3 Pllp Plpp3
Plscr1 Plxdc1 Pmis2 Pmpcb Pnrc2 Porcn Pou5f1 Ppdpf Pphln1 Ppil2 Ppil3 Ppm1b Ppp1r15b Prcc Prim2 Primpol Rax Prmt8 Prps1 Prr11 Prss48 Psen2 Psmb3 Ptch1 Ptf1a
Ptges2 Ptgfrn Ptma Rab20 Rab34 Rab4b Raet1a Raf1 Rarg Rbbp5 Rbbp7 Rbm14 Rbm4b Rcn1 Rcan1 Rdx Reep3 Ren1 Ren2 Rest Rfx4 Rgs20 Rhbdd2 Rhoa Rhob Rhof
Ric8b Ripk3 Rlim Rmnd5b Rmp24 Rnase4 Rnd2 Rnf10 Rnf182 Rnf25 Ror1 Rpl23a Rpl31 Rpl37a Rpp40 Rprm Rps10 Rtn3 Rybp Sall4 Samm50 Samtor Scarb2 Scd2 Scgb3a1
Scrt1 Sdccag8 Sdhb Sema4g Sema6c Serinc5 Spic Serpinb6c Sertad2 Sesn2 Sesn3 Sez6 Sfrp1 Sftpd Sfxn1 Spp1 Shf Shkbp1 Shroom3 Sirpa Six2 Ska2 Skida1 Slc13a2 Slc15a1 Slc16a6
Slc20a1 Slc25a1 Slc25a27 Slc25a36 Slc25a40 Slc25a51 Slc26a2 Slc26a9 Slc27a2 Slc38a2 Slc39a14 Slc3a2 Slc46a3 Slc68a1 Slc6a1 Slc6a15 Slc7a3 Slc9a2 Slco5a1 Slit2 Smad6 Smarcal1 Smg7 Sms Snx10
Socs3 Socs7 Sorbs1 Sox13 Sox2 Sp3 Sparc Sparcl1 Spats1 Spink1 Spred1 Spred2 Spry2 Spry4 Src Srms Srrm4 Srsf7 St8sia1 Stag1 Stat5a Stk36 Stk38 Stk40 Stmn1
Stmn2 Sulf1 Sulf2 Susd2 Susd6 Sypl2 T Tacc2 Taf15 Tagln3 Tbc1d13 Tbc1d9 Tbl1xr1 Tbx20 Tbx3 Tbxas1 Tcea1 Tcea3 Tcf7 Tcl1 Tecta Tenm4 Tex264 Tfap2a Tfap2c
Tfcp2l1 Tfpi Tha1 Thap2 Thbs2 Thoc6 Tial1 Tiam1 Ticrr Tigar Tjp2 Tlnrd1 Tlr3 Tm7sf2 Tmbim4 Tmed4 Tmeff1 Tmem131 Tmem177 Tmem218 Tmem253 Tmem40 Tmem60 Tmod3 Tnfrsf12a
Tnpo1 Tomm40l Tpd52 Tpm4 Trib3 Trim25 Trim34a Trim36 Trim8 Trmt61a Trp53bp1 Trp53inp1 Tspan15 Tspan9 Tssk3 Tubb2b Tubb3 Twsg1 Txlng Txndc12 Uba3 Ubald2 Ubb Ubl3 Uck2
Ufm1 Ugdh Uhrf2 Unc13a Unk Upp1 Usp48 Usp5 Vangl2 Vat1 Vav2 Vdac1 Vegfc Vim Vps72 Vta1 Vwa3a Wasf3 Washc3 Wnt8a Wrap53 Wsb1 Xpo1 Xrn2 Ythdf1
Ywhag Zbtb35 Zbtb40 Zc3hav1 Zcchc18 Zcrb1 Zdhhc14 Zfc3h1 Zfp13 Zfp146 Zfp148 Zfp184 Zfp263 Zfp27 Zfp280c Zfp36l1 Zfp428 Zfp532 Zfp553 Zfp57 Zfp64 Zfp689 Zfp704 Zfp799 Zfp819
Zic2 Zic5 Zscan10 Zscan2 Zswim1 Zswim4 Zw10 Zwint
